# pfkfb3

Organism: Homo sapiens
Source: Harmonizome dataset GeneRIF Biological Term Annotations
Set type: biological term
Association: gene-biological term associations from literature-supported statements describing functions of genes
Measurement: association by literature curation

6-phosphofructo-2-kinase/fructose-2,6-biphosphatase 3.  (NCBI Entrez Gene Database, 5209)

Genes (14):
ANAPC1, CCND3, CDC25C, CDH1, CDK1, CDKN1B, GLS, HIF1A, KLF2, NCOA2, PFKFB2, PFKFB3, PFKFB4, SKP1
